17483317-Table1
Homo sapiens, Harmonizome dataset GeneSigDB Published Gene Signatures

Study: PMID:17483317
Link: http://genesigdb.org/genesigdb/signaturedetail.jsp?signatureId=17483317-Table1
Set type: PubMedID
Association: gene-PubMedID associations by PubMedID of publication reporting gene signature
Measurement: association by data aggregation

Genes (43):
ADAM19, ALCAM, ANXA2, APC, APOE, BASP1, BCL11A, CCND1, CCND3, CDH2, CRYBG1, CTSG, DTX1, ENTPD1, FOS, FUS, GART, GSTO1, KLF6, LASP1, LCN2, MARCKS, MYC, NASP, PKIG,
PRKCQ, PTPRE, RGS1, RUNX2, S100A8, S100A9, SAT1, SELENOP, SHMT1, SLC29A1, SMAD1, STC2, STOM, TGFBI, TYMS, UCHL1, VCAM1, VPREB3
